Organism: Mus musculus
Source: Enrichr library SILAC Phosphoproteomics
Set type: proteins whose phosphorylation changes after a perturbation
Resource: http://amp.pharm.mssm.edu/lib/keacommandline.jsp

Genes (23):
Tns1 Tns2 Axl Git1 Ldlr Slc38a2 Ephb2 Cdk2 Pik3r1 Ephb3 Ephb4 Gab1 Pard3 Kirrel1 Tjp2 Bcar1 Peak1 Epha4 Shb Efnb2 Ptk2 Epha2 Pdgfa

Set: down starvation PTP1B KO vs wt MEF (Mouse) [18515860]
Study: PMID:18515860
